Transcription factor: ZNF594 (zinc finger protein 594)
Species: Homo sapiens
Database: ChEA3 tissue library, circulatory
Content: genes co-expressed with the factor in samples of this tissue

Co-expressed genes (300):
DZIP3, CEP120, ALMS1, TRPM7, MAPDA, ZNF605, ZNF577, ZNF441, KIZ, CFAP44, MLH3, PYGO1, ZNF252P, ZSCAN29, DNAJC24, RAD50, ZNF25, FER, TUBE1, APLF, FAM120C, RUFY3, CCDC91, PHF3, NCOA2,
DTWD1, TSC1, ZNF549, ZNF528, ZNF638, STAM2, NPHP3, ABCA9, ZNF160, UBR2, TTC14, PPIP5K2, UGGT2, ZNF780B, SPEF2, ZDHHC17, MIA2, RNASEL, MARK3, FBXO3, IFT38, KIF27, DHFR2, HEMK2, TRIQK,
STAG1, KDM4C, ZNF12, ZNF841, ZMYM6, MAP4K3, PPM1A, DNAI4, RGPD8, MAML2, RAB11FIP2, PTCD2, WHAMMP2, WDR5B, ZNF225, OSBPL8, CNTLN, IFT80, ZNF354B, USP45, PPP1R12A, GTPBP10, CEP350, FRS2, NEK1,
MTX3, CPLANE1, MIA3, ATG2B, SCRN3, ZNF761, CLHC1, CCDC14, AP4E1, ZNF514, CCDC144BP, MFSD8, PIK3C3, AKAP9, ZNF621, LRRC49, KIDINS220, MTERF1, IRAK1BP1, JMY, THAP6, MYO9A, PTGR2, ZNF439, VWA8,
SLFN5, SPECC1, OXR1, RP3-405J10.5, CEP44, BLTP1, NR1D2, CEP70, ZNF44, TCP11L2, TLK2, PEX1, C10orf53, ZC3H6, ZFP28, RSPH3, BLTP3B, SHPRH, TBC1D32, UBE3A, BTBD8, LNPK, RASA2, PDXDC2P, SCFD1,
MTURN, PRDM5, TMEM67, LINC00680, RPGRIP1L, FBXO32, BICC1, ZNF615, ANKRD26, SYNE1, PARG, ANKRD13C, S100PBP, KANSL1L, CCDC146, ALG1L2, ZNF233, BTAF1, BEND6, PARGP1, GPR135, ARHGAP12, ABCA1, VPS8, BMPR1A,
STEAP2, USP33, EPC2, LGR4, ZNF470, METTL6, NCOA3, LPGAT1, ZBTB38, ERBIN, ARHGAP42, TASOR, DYNC2H1, AC026348.1, RP11-274B21.1, JAK2, RP11-12A20.7, ZNF844, LECT2, CARF, CLDN12, EFCAB6, ARNT, ZNF776, CREB1,
CLK4, ERCC6L2, CCDC171, STXBP5, PSD3, SCAF8, OTUD7B, CAPS2, MAP9, ZNF829, TDRD3, NR3C1, KIAA0825, TFDP2, CECR7, TOGARAM1, SOS1, CH17-64J14.4, CFAP69, NIN, POLK, FGF7, PLEKHA5, POLI, MYSM1,
ESCO1, VPS54, DCAF6, RP11-1023L17.1, MSANTD4, SLC30A9, FBXL4, CCDC127, SH3YL1, OGA, CTC-493P15.2, DMXL1, DOCK11, BCLAF3, CEP63, TRAPPC11, ZBTB41, PHLPP2, PDZD9, PER3, ZNF558, BMS1P2, CBLB, RELCH, MAN1A1,
ZNF655, STK33, TSNAX, STX17, THADA, FBXL2, ZNF91, KIAA2012, ATAD1, NBEAL1, LCA5, ZNF197, PRKG1, MXI1, GIGYF2, SPG11, ALPK1, POLR1HASP, HYCC1, IBTK, KMT5B, WI2-1896O14.1, ZNF559, IFT88, TNKS,
PIBF1, STXBP4, CLGN, ZNF717, RBM12B, DYRK2, FMR1, ZNF354C, GK5, ZNF559-ZNF177, NF1, KCNJ10, ZNF780A, TTC3P1, NHS, RXYLT1, BICRAL, CLOCK, DICER1, CCDC39, DNAH12, TEX9, CC2D2A, SNX13, FBXL3,
SOCS6, MED13L, PTAR1, RGPD6, ZSCAN30, RP11-22B10.3, ZNF782, OGT, SLC25A46, AC024560.3, ZNF280D, UBR1, DDR2, TRIM23, RMP64, ACAP2, UBN2, GOPC, CEP97, APPL1, ADD3, TCTN1, TPTEP1, TENT2, MED13
